# regulation of synapse maturation (GO:0090128)

Organism: Drosophila melanogaster
Source: FlyEnrichr library GO Biological Process GeneRIF
Set type: genes linked to the term through PubMed papers that mention both

Genes (12):
- Lgr3 (Leucine-rich repeat-containing G protein-coupled receptor 3)
- hang (hangover)
- Nlg2 (Neuroligin 2)
- Ilp8 (Insulin-like peptide 8)
- Vps16A (Vacuolar protein sorting 16A)
- 192347
- Nlg3 (Neuroligin 3)
- CaMKII (Calcium/calmodulin-dependent protein kinase II)
- fz2 (frizzled 2)
- Eaat1 (Excitatory amino acid transporter 1)
- Nrx-IV (Neurexin IV)
- Lar (Leukocyte-antigen-related-like)
